BH4-deficient hyperphenylalaninemia C
Xenopus laevis, Alliance of Genome Resources disease annotations

A tetrahydrobiopterin (BH4)-deficient hyperphenylalaninemia that is characterized by hyperphenylalaninemia, depletion of the neurotransmitters dopamine and serotonin, and progressive cognitive and motor deficits and that has material basis in homozygous or compound heterozygous mutation in the QDPR gene, which encodes an enzyme involved in the salvage pathway for BH4, on chromosome 4p15.

Identifier: DOID:0081130
Synonyms: DHPR DEFICIENCY; DIHYDROPTERIDINE REDUCTASE DEFICIENCY; Dihydropteridine Reductase Deficiency Disease; HPABH4C; HYPERPHENYLALANINEMIA, TETRAHYDROBIOPTERIN-DEFICIENT, DUE TO DHPR DEFICIENCY; QDPR DEFICIENCY
Parent terms: is a autosomal recessive disease; is a tetrahydrobiopterin (BH4)-deficient hyperphenylalaninemia; is a phenylketonuria
Evidence codes: IEA electronic annotation

Associated genes (2):
- qdpr.L (quinoid dihydropteridine reductase L homeolog): implicated via orthology, IEA based on QDPR (Hsa)
- qdpr.S (quinoid dihydropteridine reductase S homeolog): implicated via orthology, IEA based on QDPR (Hsa)
